absent stapes
Mus musculus (genes given as human orthologs), Harmonizome dataset MPO Gene-Phenotype Associations

Aplasia of the stapes. (Human Phenotype Ontology, HP_0011456)

Link: http://www.informatics.jax.org/searches/Phat.cgi?id=MP:0004204
Set type: phenotype
Association: gene-phenotype associations from phenotyping studies of knockout mice
Measurement: association by various assays depending on phenotype

Genes (11):
DLX5 ECE1 EDNRA EYA1 FOXC2 FOXI3 HOXA1 HOXA2 PBX1 SIX1 TBX1
